Organism: Danio rerio
Source: Gene Ontology annotations
Aspect: biological process
Evidence codes: IBA biological aspect of ancestor; ISS sequence or structural similarity

Genes annotated directly (2):
- cisd2 (CDGSH iron sulfur domain 2): involved in, ISS; IBA
- fundc1 (FUN14 domain containing 1): involved in, ISS; IBA

Genes annotated directly: involved in, IBA (4):
- atg3
- wdr45 (WD repeat domain 45)
- wdr45b (WD repeat domain 45B)
- wipi2 (WD repeat domain, phosphoinositide interacting 2)

Further genes annotated to more specific terms (21):
- atg13
- bnip4 (BCL2 interacting protein 4)
- atg4da
- snx7 (sorting nexin 7)
- atg9b
- atg14
- nipsnap2 (nipsnap homolog 2)
- nipsnap1 (nipsnap homolog 1 (C. elegans))
- atg7
- nipsnap3a (nipsnap homolog 3A (C. elegans))
- atg5
- si:ch211-212k18.15 (si:ch211-212k18.15)
- bnip3 (BCL2 interacting protein 3)
- becn1
- spata18 (spermatogenesis associated 18)
- ambra1a
- rimoc1 (rab7a interacting mon1-ccz1 complex subunit 1)
- gabarapa (GABA type A receptor-associated protein a)
- atg4b
- snx30 (sorting nexin family member 30)
- ambra1b

GO term: autophagy of mitochondrion
The autophagic process in which mitochondria are delivered to a type of vacuole and degraded in response to changing cellular conditions.
Identifier: GO:0000422
Parent terms: is a autophagy
Child terms with annotated genes: mitophagy (20); mitophagy by internal vacuole formation (1)
